Relations of Homo sapiens ZNF408 in MSigDB transcription factor motif sets, through Pathway Commons

ZNF408 has its expression controlled by ELK1; ETS1; ETV7; GABPA; GABPB1; GABPB2; KAT2B; MEIS1; SP1; SRF; ZNF384.